lysosomal transport (GO:0007041)
Drosophila melanogaster, FlyEnrichr library GO Biological Process GeneRIF Predicted zscore

Set type: genes predicted for the term from their co-expression with genes already linked to it

Genes (80):
- alpha-Spec (alpha Spectrin)
- Als2 (Amyotrophic lateral sclerosis 2)
- Apc (APC-like)
- ATP8B (ATPase 8B)
- babo (baboon)
- bchs (blue cheese)
- Best1 (Bestrophin 1)
- Bruce (BIR repeat containing ubiquitin-conjugating enzyme)
- bun (bunched)
- C3G (C3G guanyl-nucleotide exchange factor)
- Cap-H2 (Chromosome associated protein H2)
- Chc (Clathrin heavy chain)
- cher (cheerio)
- chico (chico)
- Csk (C-terminal Src kinase)
- CycG (Cyclin G)
- Dark (Death-associated APAF1-related killer)
- DCP2 (Decapping protein 2)
- Dhc64C (Dynein heavy chain 64C)
- DIP2 (DISCO Interacting Protein 2)
- disp (dispatched)
- Dys (Dystrophin)
- foi (fear-of-intimacy)
- fwd (four wheel drive)
- gig (gigas)
- Gprk2 (G protein-coupled receptor kinase 2)
- Graf (GTPase regulator associated with FAK)
- Hcs (Holocarboxylase synthetase)
- htt (huntingtin)
- Ire1 (Inositol-requiring enzyme-1)
- Itpr (Inositol 1,4,5,-trisphosphate receptor)
- Kdm2 (Lysine demethylase 2)
- kibra (kibra)
- kug (kugelei)
- kuz (kuzbanian)
- l(2)gd1 (lethal (2) giant discs 1)
- LanB1 (LanB1)
- Map205 (Microtubule-associated protein 205)
- mbc (myoblast city)
- mib1 (mind bomb 1)
- mle (maleless)
- mop (myopic)
- msl-2 (male-specific lethal 2)
- Nf1 (Neurofibromin 1)
- Nipped-A (Nipped-A)
- Pak (p21-activated kinase)
- par-1 (par-1)
- Patronin (patronin)
- Pcf11 (Pcf11 cleavage and polyadenylation factor subunit)
- pigs (pickled eggs)
- Pkn (Protein kinase N)
- PlexA (Plexin A)
- PlexB (Plexin B)
- Plp (Pericentrin-like protein)
- poe (purity of essence)
- Ptp4E (Protein tyrosine phosphatase 4E)
- puc (puckered)
- rhea (rhea)
- RhoGEF2 (Rho guanine nucleotide exchange factor 2)
- Rme-8 (Receptor mediated endocytosis 8)
- Sara (Smad anchor for receptor activation)
- scrib (scribble)
- shn (schnurri)
- shot (short stop)
- Sik3 (Salt-inducible kinase 3)
- Slik (Sterile20-like kinase)
- Sos (Son of sevenless)
- spen (split ends)
- spg (sponge)
- Stat92E (Signal-transducer and activator of transcription protein at 92E)
- subdued (subdued)
- Sur (Sulfonylurea receptor)
- tefu (telomere fusion)
- Ten-m (Tenascin major)
- Tep4 (Thioester-containing protein 4)
- mTor (mechanistic Target of rapamycin)
- trio (trio)
- tud (tudor)
- unc-5 (unc-5)
- wnd (wallenda)
